Organism: Mus musculus
Source: Enrichr library miRTarBase 2017
Set type: experimentally supported targets of a microRNA
Resource: http://mirtarbase.mbc.nctu.edu.tw/

Genes (14):
- Aptx (aprataxin)
- C21ORF91
- Igf2bp3 (insulin-like growth factor 2 mRNA binding protein 3)
- Iqsec3 (IQ motif and Sec7 domain 3)
- Ly6g6c (lymphocyte antigen 6 family member G6C)
- METTL2A
- Pdlim5 (PDZ and LIM domain 5)
- Pgm2l1 (phosphoglucomutase 2-like 1)
- Polr2l (polymerase (RNA) II (DNA directed) polypeptide L)
- Rcn3 (reticulocalbin 3, EF-hand calcium binding domain)
- Slc8a1 (solute carrier family 8 (sodium/calcium exchanger), member 1)
- Tgfb2 (transforming growth factor, beta 2)
- Tmem176b (transmembrane protein 176B)
- Ubap2 (ubiquitin-associated protein 2)

Set: mmu-miR-2136
